GO term: metanephros development
Species: Rattus norvegicus
Database: Gene Ontology annotations
Description: The process whose specific outcome is the progression of the metanephros over time, from its formation to the mature structure. In mammals, the metanephros is the excretory organ of the fetus, which develops into the mature kidney and is formed from the rear portion of the nephrogenic cord. The metanephros is an endocrine and metabolic organ that filters the blood and excretes the end products of body metabolism in the form of urine.
Identifier: GO:0001656
Parent terms: is a kidney development
Child terms with annotated genes: metanephros morphogenesis (26); cell migration involved in metanephros development (1); metanephric mesenchyme development (10); cell proliferation involved in metanephros development (7); metanephric collecting duct development (10); metanephric juxtaglomerular apparatus development (1); metanephric epithelium development (31); metanephric smooth muscle tissue development (1); metanephric nephron development (32); metanephric capsule development (1); pattern specification involved in metanephros development (4); regulation of metanephric glomerulus development (3)
Aspect: biological process
Evidence codes: IBA biological aspect of ancestor; IEA electronic annotation; IEP expression pattern; IMP mutant phenotype; ISO sequence orthology; ISS sequence or structural similarity

Genes annotated directly (12):
- Gdf6 (growth differentiation factor 6): acts upstream of or within, ISO | acts upstream of or within positive effect, ISO | involved in, IBA; IEA; ISO
- Wt1 (WT1 transcription factor): acts upstream of or within, ISO | involved in, ISO
- Gdnf (glial cell derived neurotrophic factor): acts upstream of or within, ISO | involved in, ISS; ISO
- Shh (sonic hedgehog signaling molecule): involved in, ISS; ISO
- Pax8 (paired box 8): acts upstream of or within, ISO | involved in, ISS; IEA; ISO
- Ctsh (cathepsin H): involved in, IEP PMID:16153003
- Fbn1 (fibrillin 1): involved in, IMP PMID:9815129
- Six1 (SIX homeobox 1): involved in, IEA
- Pax2 (paired box 2): acts upstream of or within, ISO | involved in, ISO
- Ctss (cathepsin S): involved in, IEP PMID:16153003
- Osr2 (odd-skipped related transcription factor 2): involved in, ISS; ISO
- Nf1 (neurofibromin 1): acts upstream of or within, ISO | involved in, ISS

Genes annotated directly: involved in, ISO (4):
Id3, Irx2, Nkx3-1, Tshz3

Genes annotated directly: involved in, IEA; ISO (7):
- Bmp7 (bone morphogenetic protein 7)
- Fgf10 (fibroblast growth factor 10)
- Fgf8 (fibroblast growth factor 8)
- Irx1 (iroquois homeobox 1)
- Irx3 (iroquois homeobox 3)
- Lhx1 (LIM homeobox 1)
- Sox17 (SRY-box transcription factor 17)

Genes annotated directly: acts upstream of or within, ISO (18):
- Bmp4 (bone morphogenetic protein 4)
- Wnt4 (Wnt family member 4)
- Itga8 (integrin subunit alpha 8)
- Slc5a1 (solute carrier family 5 member 1)
- Slit2 (slit guidance ligand 2)
- Osr1 (odd-skipped related transcription factor 1)
- Robo2 (roundabout guidance receptor 2)
- Pds5a (PDS5 cohesin associated factor A)
- Gdf11 (growth differentiation factor 11)
- Gli3 (GLI family zinc finger 3)
- Foxc2 (forkhead box C2)
- Bcl2 (BCL2, apoptosis regulator)
- Greb1l (GREB1 like retinoic acid receptor coactivator)
- Rdh10 (retinol dehydrogenase 10)
- Eya1 (EYA transcriptional coactivator and phosphatase 1)
- Id2 (inhibitor of DNA binding 2)
- Aph1a (aph-1A gamma-secretase subunit)
- Spry1 (sprouty RTK signaling antagonist 1)

Genes annotated directly: acts upstream of or within, ISO | involved in, IEA (4):
- Hoxa11 (homeobox A11)
- Hoxc11 (homeobox C11)
- Hoxd11 (homeobox D11)
- Six2 (SIX homeobox 2)

Further genes annotated to more specific terms (50):
Acat1 Agtr2 Akr1b1 Anpep Aqp1 Aqp2 Calb1 Cd34 Ctnnb1 Cxcr2 Dlg5 Fmn1 Foxd1 Foxj1 Fras1 Gpc3 Grem1 Hes1 Hes5 Kif26b Lamb2 Lgr4 Lrp2 Mtss1 Nphs2
Pdgfb Pdgfra Pdgfrb Pkd1 Pou3f3 Ptch1 Ret Sall1 Six4 Slc15a1 Slc15a2 Slc22a1 Slc22a6 Slc2a5 Slc4a4 Smad4 Smo Sox8 Sox9 Tcf21 Tfap2a Tfap2b Umod Wnt7b Wnt9b
